ATPase inhibitor activity (GO:0042030)
Homo sapiens, miEAA, GO Annotations indirect mature

microRNAs (76):
hsa-let-7a-5p, hsa-miR-106b-5p, hsa-miR-1273h-5p, hsa-miR-129-5p, hsa-miR-1298-5p, hsa-miR-130a-5p, hsa-miR-1323, hsa-miR-136-5p, hsa-miR-137-3p, hsa-miR-186-5p, hsa-miR-18a-3p, hsa-miR-193b-3p, hsa-miR-203b-3p, hsa-miR-218-5p, hsa-miR-223-5p, hsa-miR-23a-3p, hsa-miR-23b-3p, hsa-miR-23c, hsa-miR-25-3p, hsa-miR-25-5p, hsa-miR-30b-3p, hsa-miR-30d-5p, hsa-miR-3160-3p, hsa-miR-32-5p, hsa-miR-320a-3p,
hsa-miR-324-3p, hsa-miR-335-5p, hsa-miR-363-3p, hsa-miR-367-3p, hsa-miR-3680-3p, hsa-miR-3689a-3p, hsa-miR-3689b-3p, hsa-miR-3689c, hsa-miR-377-5p, hsa-miR-379-3p, hsa-miR-382-5p, hsa-miR-4487, hsa-miR-450b-5p, hsa-miR-451a, hsa-miR-455-3p, hsa-miR-4666b, hsa-miR-4668-5p, hsa-miR-4719, hsa-miR-4768-5p, hsa-miR-4773, hsa-miR-489-3p, hsa-miR-493-5p, hsa-miR-5011-3p, hsa-miR-507, hsa-miR-511-3p,
hsa-miR-548o-3p, hsa-miR-548u, hsa-miR-557, hsa-miR-558, hsa-miR-5687, hsa-miR-6076, hsa-miR-6086, hsa-miR-615-3p, hsa-miR-627-3p, hsa-miR-6499-3p, hsa-miR-6516-5p, hsa-miR-658, hsa-miR-6728-3p, hsa-miR-6779-5p, hsa-miR-6780a-5p, hsa-miR-6797-3p, hsa-miR-6817-3p, hsa-miR-6833-3p, hsa-miR-6873-3p, hsa-miR-7106-5p, hsa-miR-7110-3p, hsa-miR-7161-5p, hsa-miR-767-5p, hsa-miR-8087, hsa-miR-92a-3p,
hsa-miR-92b-3p
